apical plasma membrane (GO:0016324)
Mus musculus, miEAA, GO Annotations indirect mature

microRNAs (335):
mmu-miR-291b-3p mmu-miR-467g mmu-miR-501-3p mmu-miR-377-3p mmu-miR-93-5p mmu-miR-1198-5p mmu-miR-149-5p mmu-miR-29b-3p mmu-miR-804 mmu-miR-466o-3p mmu-miR-29b-1-5p mmu-miR-3475-3p mmu-miR-876-5p mmu-miR-106a-5p mmu-miR-344e-3p mmu-miR-7b-5p mmu-miR-152-3p mmu-miR-466e-5p mmu-miR-1912-3p mmu-miR-190a-5p mmu-miR-19a-3p mmu-miR-1b-5p mmu-miR-582-5p mmu-miR-146a-3p mmu-miR-5119
mmu-miR-1903 mmu-miR-1192 mmu-miR-709 mmu-miR-5125 mmu-let-7b-5p mmu-miR-130a-3p mmu-miR-5098 mmu-miR-511-5p mmu-miR-1960 mmu-miR-24-3p mmu-miR-23a-5p mmu-miR-3057-5p mmu-miR-181b-5p mmu-miR-384-5p mmu-miR-743b-3p mmu-miR-1946a mmu-miR-370-3p mmu-miR-467h mmu-miR-20a-5p mmu-miR-291b-5p mmu-miR-297c-5p mmu-miR-124-3p mmu-miR-129-1-3p mmu-miR-451a mmu-miR-34a-5p
mmu-miR-297b-5p mmu-miR-683 mmu-miR-148b-3p mmu-miR-205-5p mmu-miR-337-5p mmu-miR-3086-3p mmu-miR-185-5p mmu-miR-687 mmu-miR-3066-5p mmu-miR-881-3p mmu-miR-703 mmu-miR-500-3p mmu-miR-3471 mmu-miR-466p-5p mmu-miR-694 mmu-miR-878-3p mmu-miR-27a-3p mmu-miR-320-3p mmu-miR-3087-3p mmu-miR-290a-5p mmu-miR-3102-5p mmu-miR-574-3p mmu-miR-882 mmu-miR-214-3p mmu-miR-30c-5p
mmu-miR-5114 mmu-miR-182-5p mmu-miR-3102-3p mmu-miR-101b-3p mmu-miR-1943-5p mmu-miR-216a-5p mmu-miR-691 mmu-miR-466j mmu-miR-511-3p mmu-miR-380-3p mmu-miR-706 mmu-miR-148a-3p mmu-miR-3076-3p mmu-miR-1934-5p mmu-miR-669n mmu-miR-574-5p mmu-miR-130b-3p mmu-miR-3105-5p mmu-miR-675-3p mmu-miR-222-3p mmu-miR-141-3p mmu-miR-466f mmu-miR-324-3p mmu-miR-1839-5p mmu-miR-5133
mmu-miR-875-3p mmu-miR-136-5p mmu-miR-344d-3p mmu-miR-3473a mmu-miR-467c-3p mmu-miR-3073a-3p mmu-miR-669k-3p mmu-miR-297a-5p mmu-miR-140-5p mmu-miR-592-5p mmu-miR-21a-5p mmu-miR-291a-5p mmu-miR-132-3p mmu-miR-374b-5p mmu-miR-5116 mmu-let-7a-5p mmu-miR-466h-5p mmu-miR-344-3p mmu-miR-369-3p mmu-miR-3074-1-3p mmu-miR-3473c mmu-miR-1a-3p mmu-miR-199a-5p mmu-miR-532-5p mmu-miR-335-5p
mmu-miR-467d-3p mmu-miR-22-3p mmu-miR-758-3p mmu-let-7i-5p mmu-miR-1929-5p mmu-miR-9-5p mmu-miR-1933-3p mmu-miR-1191a mmu-miR-540-3p mmu-miR-298-5p mmu-miR-1958 mmu-miR-15a-5p mmu-miR-686 mmu-miR-3082-5p mmu-miR-410-3p mmu-miR-714 mmu-miR-323-3p mmu-miR-467e-5p mmu-miR-18a-5p mmu-let-7g-5p mmu-miR-362-5p mmu-miR-568 mmu-miR-365-3p mmu-miR-3093-5p mmu-miR-1896
mmu-miR-128-3p mmu-miR-297c-3p mmu-miR-362-3p mmu-miR-3065-5p mmu-miR-292a-5p mmu-miR-335-3p mmu-miR-363-5p mmu-miR-10a-5p mmu-miR-741-3p mmu-miR-682 mmu-miR-206-3p mmu-miR-466i-5p mmu-miR-5121 mmu-miR-338-3p mmu-miR-3106-5p mmu-miR-3097-3p mmu-miR-23a-3p mmu-miR-376c-3p mmu-miR-301b-3p mmu-let-7e-5p mmu-miR-1843a-3p mmu-miR-29c-3p mmu-miR-466i-3p mmu-miR-672-3p mmu-miR-223-3p
mmu-miR-467b-5p mmu-miR-692 mmu-miR-669b-5p mmu-miR-345-3p mmu-miR-122-5p mmu-miR-466n-5p mmu-miR-466q mmu-miR-30b-5p mmu-miR-339-5p mmu-miR-203-5p mmu-miR-139-5p mmu-miR-350-3p mmu-miR-1905 mmu-miR-7013-3p mmu-miR-466a-5p mmu-miR-742-3p mmu-miR-590-3p mmu-miR-19b-3p mmu-miR-204-5p mmu-miR-677-5p mmu-miR-144-3p mmu-miR-181a-5p mmu-miR-3074-5p mmu-miR-379-5p mmu-miR-301a-3p
mmu-miR-466d-3p mmu-miR-384-3p mmu-miR-1193-5p mmu-miR-34b-5p mmu-miR-669m-3p mmu-miR-712-5p mmu-miR-3967 mmu-miR-212-3p mmu-miR-3067-5p mmu-miR-466m-5p mmu-miR-466f-3p mmu-miR-466n-3p mmu-miR-3963 mmu-miR-3089-5p mmu-miR-200a-3p mmu-miR-546 mmu-miR-411-5p mmu-miR-96-5p mmu-miR-5108 mmu-miR-7217-5p mmu-miR-181c-5p mmu-miR-759 mmu-miR-696 mmu-miR-34a-3p mmu-miR-466l-5p
mmu-miR-1199-5p mmu-miR-1955-3p mmu-miR-140-3p mmu-miR-669h-3p mmu-miR-1950 mmu-miR-466a-3p mmu-miR-30e-5p mmu-miR-453 mmu-miR-486a-5p mmu-miR-541-5p mmu-miR-3473d mmu-miR-3110-5p mmu-miR-3079-5p mmu-miR-146b-5p mmu-miR-494-3p mmu-miR-146a-5p mmu-miR-433-3p mmu-miR-466k mmu-miR-323-5p mmu-miR-431-5p mmu-miR-466m-3p mmu-miR-654-3p mmu-miR-217-5p mmu-miR-467b-3p mmu-miR-340-5p
mmu-miR-1967 mmu-let-7c-5p mmu-miR-466b-3p mmu-miR-669i mmu-miR-17-5p mmu-miR-3064-5p mmu-miR-3061-3p mmu-miR-669f-3p mmu-miR-448-3p mmu-miR-466d-5p mmu-miR-1195 mmu-miR-129-2-3p mmu-miR-5128 mmu-miR-3965 mmu-miR-665-3p mmu-miR-3572-3p mmu-miR-344c-3p mmu-miR-199b-3p mmu-miR-26a-5p mmu-miR-664-3p mmu-miR-434-3p mmu-miR-467f mmu-miR-669j mmu-miR-1187 mmu-miR-3470b
mmu-miR-467e-3p mmu-miR-425-5p mmu-miR-466p-3p mmu-miR-717 mmu-miR-23b-3p mmu-miR-129-5p mmu-miR-680 mmu-miR-30a-5p mmu-miR-98-5p mmu-miR-669m-5p mmu-miR-3971 mmu-miR-5127 mmu-miR-16-5p mmu-miR-5101 mmu-miR-207 mmu-miR-3088-3p mmu-miR-329-3p mmu-miR-690 mmu-miR-499-5p mmu-miR-1894-5p mmu-miR-669c-3p mmu-miR-155-5p mmu-miR-138-5p mmu-miR-7a-5p mmu-miR-150-5p
mmu-miR-296-5p mmu-miR-1931 mmu-miR-871-5p mmu-miR-29a-3p mmu-miR-875-5p mmu-miR-181d-5p mmu-miR-374c-5p mmu-miR-679-3p mmu-miR-5135 mmu-miR-669e-5p mmu-miR-194-5p mmu-miR-1961 mmu-miR-488-3p mmu-miR-466e-3p mmu-miR-26b-5p mmu-miR-674-5p mmu-miR-1197-3p mmu-miR-743a-3p mmu-let-7f-5p mmu-miR-1897-5p mmu-miR-297b-3p mmu-miR-10b-5p mmu-miR-203-3p mmu-miR-30d-5p mmu-miR-495-3p
mmu-miR-1264-3p mmu-let-7d-5p mmu-miR-466f-5p mmu-miR-211-5p mmu-miR-124-5p mmu-miR-3057-3p mmu-miR-466c-3p mmu-miR-3085-3p mmu-miR-34c-5p mmu-miR-3110-3p
